Human immunodeficiency virus (HIV) II infection category B1
Homo sapiens, DisGeNET, all sources

UMLS: C3854222
Class: Disease or Syndrome

Score 0.1 to 0.3 (52):
AGRP APOB BST2 CD4 CD9 CD34 CCR5 CRP ENPEP GPT HLA-A HLA-B HLA-C IFNG IL1B IL2 IL6 CXCL8 IL10 CXCL10 ITIH4 KIR3DL1 ABCB1 S100B CCL2
CCL5 CXCL12 TAT TNF CXCR4 ARTN RBM8A TMED2 TPPP CHP1 SAMHD1 CD274 ERVW-1 POLE3 APOBEC3G ERVK-6 TRIM5 NRSN1 SERPINA13P RUMY2 CCR2 RUMY1 ERVK-20 ERVK-18 ERVK-32
H3P11 H3P19

Score below 0.1, mostly text-mined (933):
CD14, CYP2B6, IFNA1, IFNA13, MBL2, PDLIM7, APOBEC3B, IFNL3, CD38, CDA, IL4, IL7, IL15, PPIA, TLR4, ERVK-2, ERVK-12, ERVK-22, ERVW-4, ERVK-11, ACTB, CD28, CREB1, FCGR3A, FCGR3B,
IL18, MAPK1, CCL3, SRY, TP53, CD163, APOBEC3F, ALB, APOE, BCL2, CSF3, CYP3A4, IL1RN, PSIP1, TBC1D9, ACTG1, CD40, CD40LG, FBL, GEM, IFNA2, IL2RA, CCL3L1, TSG101, TP63,
RHOF, SCD5, RNF34, TMEM132D, B2M, CAT, CCR3, CCR6, COX8A, CRK, MAPK14, CSF2, CTLA4, EPO, F9, HLA-DRB1, ICAM1, IL7R, IL16, ISG20, ITGB2, JUN, KIR3DL2, LGALS3BP, MIP,
PAK2, PDCD1, BRD2, CCL4, TGFB1, VDR, AIMP2, GRAP2, AHSA1, CXCR6, RNF19A, POLDIP2, CD209, IL22, ZNF398, MTDH, RBM45, SERINC5, H3P41, ADRA1A, ADRA2B, AKT1, OPN1SW, BRS3, CASP3,
TNFRSF8, CDK9, CUX1, CX3CR1, ATN1, EDNRA, EGFR, FKBP4, FKBP5, GLB1, GPR42, NR3C1, GZMB, HLA-DQB1, HLA-G, HMOX1, HSPA4, IFI27, IFN1@, IFNB1, IGHG3, IL1A, IL17A, IRF3, ITGAL,
KIR2DS1, KIR3DS1, LBR, LMNA, CXCL9, MMP9, MYC, NBN, NCAM1, PPARG, PSMD9, REN, CCL20, SLPI, SSTR4, STAT1, STAT3, STAT5A, STAT5B, THBS1, TLR2, UBE2B, UGT2B7, CUL5, APOL1,
LPAR2, DCAF1, ABCB6, ZNRD2, HTATIP2, DCTN6, POLD3, SEC14L2, B3GAT1, TMED7, TLR7, UGT1A1, USE1, ACKR3, PDXP, AICDA, GOLPH3, TICAM2, TMED7-TICAM2, LINC02605, H3P23, NAT2, APLNR, APOA1, APOC3,
APP, FAS, ART1, TSPO, CASP1, CD247, MS4A1, CD63, CD69, CD74, CD81, CDKN2A, CDKN2B, CHRNA4, CCR8, ABCC2, CYP2D6, CYP3A5, EMP1, F3, FABP1, FCGR2A, FCGR2B, FLNB, FOS,
FPR2, FUS, FUT1, GAD1, GH1, GHR, CXCR3, HCLS1, HIF1A, HIVEP2, HPD, IGFBP7, IGH, IL2RB, IL13, ITPA, KIR2DL2, KLRB1, KLRC2, LAMC2, LCK, LCN2, LPA, MDM2, MMP2,
MRC1, MYH9, NOS1, NOS2, OPRM1, SERPINA5, SERPINA1, SERPINB6, PIN1, PRKCA, PRKCB, RAG2, RANBP2, RBBP4, SARS1, CCL21, SELL, SLC11A1, SNAP25, SOD1, SULT2A1, TAP1, TARBP2, TCF3, TRBV20OR9-2,
TFCP2, CLDN5, TNFRSF1A, TNFRSF1B, TTR, VEGFC, VIPR1, ZAP70, ARHGEF5, KHSRP, USO1, CFLAR, CCN6, TIMELESS, ADIPOQ, ATG5, HERPUD1, ABCC4, CLEC4M, TRIM22, NXF1, IPO7, MRPL28, SLCO1B1, HEXIM1,
EBP, SUB1, CPSF6, TREX1, SIRT1, BRD4, HEY2, HAVCR1, SIGLEC7, AGO2, IL37, IGHV3OR16-7, IGHV3-69-1, NXT1, VSX1, POLR1H, FOXP3, TLR8, ZBTB7A, TLR9, TREM1, KRT20, SARS2, PRMT6, IL17RB,
PELI1, UBE2Z, PDCD1LG2, HAVCR2, PRDM6, PRRT2, BATF2, PDZD8, TAF8, IFNLR1, PCSK9, CCL4L1, MIR122, RGPD2, LINC01672, BED, LOC102723407, LOC102724971, H3P9, A1BG, ACAT1, ADA, PARP1, ADRA1D, AGER,
AKT2, ERGIC1, ANXA2, ANXA6, APC, AIRE, APEX1, FASLG, ARG1, ASIP, ASPA, ATP6V1E1, BCL6, BDNF, BID, CXCR5, BRAF, C3, CALM1, CALM2, CALM3, CASP9, CAV1, RUNX1T1, KRIT1,
CCNB1, CCNH, CCNT1, CD1D, CD19, CD27, CD86, ENTPD1, CD44, CD48, CD70, CD72, CDC42, CDH13, CDK2, CDKN1A, CDKN1B, CDKN2C, CDKN2D, CDR1, CDR2, CDX2, CEBPB, CEL, CFL1,
CHAT, RCC1, AKR1C4, CHN1, CHN2, CHRM3, CISH, CCR1, CCR4, LTB4R, CNP, COX4I1, CPOX, CR2, CREM, CRH, CRHR2, CSTB, CTAA1, CTSD, CYMD, CYP2A6, DAP, DDB1, DEFA5,
DHFR, DHPS, DLG1, DLG4, DMD, DPP4, E2F1, EDN3, EIF5A, EMD, SLC29A1, EPHB2, STX2, ESAT, ESR1, ETS1, ETS2, EXT1, EXTL3, F10, F11, F13A1, FABP2, PTK2B, FCER2,
FCGR1A, FGF1, FGF2, FOXO3, FLI1, FLII, MLANA, FLNA, FLT1, FLT4, FOSB, MTOR, FUT2, G6PD, GALK1, LRRC32, GATA4, GFAP, GCLC, GLI2, GLI3, GLS, GOT2, GPI, CMKLR2,
GPR15, GRIN2B, GSK3B, GSS, GTF2H3, GUSB, GZMA, HSD17B10, HBB, HDAC1, CFH, HFE, HLA-E, HMGB1, HNF4A, HNRNPA1, HRAS, AGFG2, HRES1, HSF4, HSPB1, HSPB2, HSP90AA1, HSPG2, TNC,
ICAM2, ICAM3, IFNA14, IGF1, IGF2, IL1R1, IL2RG, IL5, IL6ST, CXCR2, IL13RA2, TNFRSF9, ITGAE, ITGAM, STT3A, ITPR1, ITPR3, JUNB, JUND, ANOS1, KCNK3, KDR, KIR2DL3, KIR2DS4, KLKB1,
KLRD1, KRAS, LAIR1, LBP, LDLR, LEP, LGALS1, LGALS9, LMX1A, LNPEP, LOX, LTA4H, LTF, LYZ, TACSTD2, MAP2, MAP6, MAT1A, MBP, MCM7, CD46, MEN1, MET, MGMT, MIF,
MKI67, MAP3K11, MOS, MOV10, MTR, MST1, MT1E, MT-CO2, MUC1, MUC4, MUC7, MX2, MYBPH, MYD88, NUCLEOLIN, NDUFS4, NEDD8, NEDD9, NFATC2, NFKB1, NFKB2, NFKBIA, NHS, GNE, NPC1,
NRGN, YBX1, NUP98, OAS1, OAS3, TNFRSF11B, PAK3, PRKN, PCBD1, PDGFA, PDGFB, PECAM1, CFP, PI3, PIK3R1, PIK3R2, PIP, PKM, PLA2G4A, PLG, PLN, PLSCR1, PMP2, POLB, POMC,
POR, POU2F1, POU2F2, PPARA, PPARD, PRF1, PRKG2, MAPK3, MAPK7, MAPK9, EIF2AK2, PSMB9, PSMD8, PSMD10, PTBP1, PTEN, PTH, PTPN4, PTPN11, PTPRC, PVALB, PVR, RAD23A, RALGDS, RBL2,
RBP4, REG1A, RELA, RIT2, RNASE1, RNASEL, RNH1, RORC, RPE65, RPS6KB1, RPS15, CLIP1, S100A1, SORT1, S100A9, SATB1, CCL1, CCL7, CCL11, CCL18, CCL19, CXCL11, CX3CL1, SELPLG, SFTPB,
SFTPD, PMEL, SKP2, SLC1A2, SLC12A3, SLC22A1, SLC22A2, SMARCB1, SOD2, SPP1, SPR, STAR, SULT1A3, SYP, SYT1, TARBP2P1, CNTN2, TCF7L2, TEAD1, NR2F1, TFRC, THPO, NKX2-1, TK2, TLR1,
TLR3, TPI1, TRAF6, TSC1, TSC2, TTF1, TNFRSF4, TXN, TYR, UBA1, UBE2I, UGCG, UGT1A, UNG, USF1, UVRAG, VDAC1, VIP, BEST1, WAS, CLIP2, WNT3, WNT5A, XPO1, YWHAE,
ZBTB16, MAFK, TFPI2, NR4A3, NUP214, ANC, CDK2AP1, CDR3, FZD4, CUL4A, SMARCA5, SOCS1, BECN1, EDF1, PROM1, CDK5R1, NR1I2, APLN, ARHGEF7, HSPB3, SOCS3, CLDN2, USP14, FCGR2C, CBFA2T2,
IL33R, HACD1, LRRFIP1, IL32, MAPKAPK2, TMPRSS11D, ABCG2, NCR1, ADAMTS1, EEF1E1, CCL4L2, RNF7, ESPL1, ADAMTSL2, SART3, GAB2, NR1I3, NUP153, HDAC6, PDCD6IP, UBA2, TSPAN32, PDCD7, ARL4C, ZNF197,
FLOT1, KLRG1, EFS, TLR6, TUBA1B, IFITM3, SLC9A6, CAP1, SEMA4D, GNLY, SORBS1, PDPN, KHDRBS1, CD226, TNFSF13B, NES, ARPP21, HCP5, C1QL1, SPIN1, PRDX3, SERINC3, CKAP4, SLC27A5, ADAMTS13,
CD300A, CILK1, TPX2, ACIN1, SPEN, NCOA6, LPIN1, ACSBG1, TBC1D1, ARC, PPP1R13B, RRP8, COMMD3, TNPO3, LPAR3, SMUG1, BACE1, PART1, PTPN23, PHGDH, FGF21, HSPB8, SLC17A5, SND1, DKK3,
VPS4A, APOBEC3C, CHMP4A, TBK1, DSE, IL19, A1CF, NOP53, CD207, TBX22, UBXN1, HERC5, ATRAID, NCKIPSD, IL23A, RTEL1, MAP3K20, IL17D, TM6SF2, CPVL, ADAMTSL4, PAF1, TMED9, PPP1R12C, TRIT1,
AHI1, CC2D1A, ODAM, PINX1, LAMTOR1, MARCHF1, VPS37C, AKIRIN2, WRAP53, DNAI7, LRRC59, GPRC5D, RNPC3, POLR3E, ENAH, GPRC5C, DEFB103B, IL36G, CCL28, SLC12A9, SCYL1, NUFIP2, MIB1, PTBP2, NLRC4,
PRM3, IL21, LGR6, GAS5, XYLT2, GORASP1, BCL11B, RAPH1, NOL6, WNK1, POGLUT2, MUL1, VTCN1, AAGAB, CAMKMT, ATAT1, ARL14, SPSB1, PNPLA3, APOL5, RCC1L, LAS1L, QTRT1, PARP9, ROPN1L,
ASCC2, RETNLB, ACCS, PTPN5, UBASH3B, KRT88P, ABCC10, ANKRD30A, RSAD2, SLFN11, TIMD4, INTS4, CLEC6A, NLRP3, ACSM1, SLC26A8, RAB39B, APOA5, MRGPRX3, MRGPRX4, SLC16A10, TPPP2, EMB, GPR151, UBE2F,
HT, CACUL1, CD300LF, DIRAS1, IL23R, PLB1, BTLA, CREBRF, CBLL2, CIMAP2, APOBEC3H, OXER1, PTCRA, TIGIT, GPRC6A, IL27, MRGPRX1, ASPM, OR10A4, MIR7-3HG, MT1DP, STING1, ZC3H12D, CD300E, MALAT1,
IL31, RTL1, LOC390714, VHLL, MIR126, MIR146A, MIR149, MIR19B1, MIR20A, MIR223, CCL3L3, DEFB103A, VN1R17P, GPR166P, SULT1A4, PLF, ACOT1, PRB2, TEC, KIR2DS2, OCLN, MICA, SLX1A-SULT1A3, PSC, H3P12,
IFNL4, LOC105379528, RN7SL263P, SIRT1-AS, MTCO2P12, LOC107987479, H3P13, H3P29
